# P04394 Thyrotropin releasing hormone receptor signaling pathway

Organism: Rattus norvegicus
Source: miEAA, miRWalk Pathways mature

microRNAs (4):
rno-miR-128-3p, rno-miR-290, rno-miR-328a-3p, rno-miR-146a-5p
